Phenotype: preweaning lethality, complete penetrance (part 2 of 5)
Species: Mus musculus
Database: Mouse Genome Informatics, Mammalian Phenotype annotations of single-gene genotypes
Description: death of all organisms of a given genotype in a population between fertilization and weaning age (Mus: approximately 3-4 weeks of age)
Identifier: MP:0011100
Synonyms: complete preweaning lethality
Parent terms: is a preweaning lethality
Child terms with annotated genes: prenatal lethality, complete penetrance (1928); lethality during fetal growth through weaning, complete penetrance (1342)
Further genes annotated only to more specific terms: 1886

Genes whose perturbation gives this phenotype, continued:
- Ints3: Ints3<em1(IMPC)J>/Ints3<em1(IMPC)J>
- Mtrr: Mtrr<em1(IMPC)Bay>/Mtrr<em1(IMPC)Bay>
- Banf1: Banf1<em1(IMPC)J>/Banf1<em1(IMPC)J>
- Suclg1 (succinate-CoA ligase, GDP-forming, alpha subunit): Suclg1<em2(IMPC)Bay>/Suclg1<em2(IMPC)Bay>
- Ric8b: Ric8b<tm1b(EUCOMM)Hmgu>/Ric8b<tm1b(EUCOMM)Hmgu>
- Dpm3: Dpm3<tm1.1(KOMP)Vlcg>/Dpm3<tm1.1(KOMP)Vlcg>
- Cds2: Cds2<Gt(OST184358)Lex>/Cds2<Gt(OST184358)Lex>; Cds2<tm1a(KOMP)Wtsi>/Cds2<tm1a(KOMP)Wtsi>
- Adm: Adm<tm1Tfjt>/Adm<tm1Tfjt> PMID:11772884
- Ppfibp1 (PTPRF interacting protein, binding protein 1 (liprin beta 1)): Ppfibp1<em1(IMPC)J>/Ppfibp1<em1(IMPC)J>
- Cdh1: Cdh1<tm1a(EUCOMM)Wtsi>/Cdh1<tm1a(EUCOMM)Wtsi>
- Pigl: Pigl<tm1b(KOMP)Wtsi>/Pigl<tm1b(KOMP)Wtsi>
- Laptm4b: Laptm4b<tm1e.1(KOMP)Wtsi>/Laptm4b<tm1e.1(KOMP)Wtsi>
- Prpf4b: Prpf4b<em1(IMPC)J>/Prpf4b<em1(IMPC)J>
- Aars2: Aars2<tm1(KOMP)Wtsi>/Aars2<tm1(KOMP)Wtsi>
- Snapin: Snapin<tm1.1(KOMP)Vlcg>/Snapin<tm1.1(KOMP)Vlcg>
- Nol8: Nol8<tm1b(EUCOMM)Hmgu>/Nol8<tm1b(EUCOMM)Hmgu>
- Gt(ROSA)26Sor: Gt(ROSA)26Sor<tm1(RNU6-RNAi:Rad18)Wbaa>/Gt(ROSA)26Sor<tm1(RNU6-RNAi:Rad18)Wbaa> PMID:21807948
- Yipf5 (Yip1 domain family, member 5): Yipf5<tm1b(EUCOMM)Hmgu>/Yipf5<tm1b(EUCOMM)Hmgu>
- Pth1r: Pth1r<tm1a(EUCOMM)Hmgu>/Pth1r<tm1a(EUCOMM)Hmgu> PMID:29539633
- Cmtr1: Cmtr1<em1(IMPC)J>/Cmtr1<em1(IMPC)J>
- Dsp: Dsp<em1(IMPC)Mbp>/Dsp<em1(IMPC)Mbp>
- Sec63: Sec63<tm1b(EUCOMM)Hmgu>/Sec63<tm1b(EUCOMM)Hmgu>
- Ddx1: Ddx1<tm1b(EUCOMM)Hmgu>/Ddx1<tm1b(EUCOMM)Hmgu>
- U2af2: U2af2<em1(IMPC)J>/U2af2<em1(IMPC)J>
- Tmem67: Tmem67<em1(IMPC)J>/Tmem67<em1(IMPC)J>
- Wdr59 (WD repeat domain 59): Wdr59<tm1b(EUCOMM)Wtsi>/Wdr59<tm1b(EUCOMM)Wtsi>
- Traf7: Traf7<em1(IMPC)Tcp>/Traf7<em1(IMPC)Tcp>
- Kti12: Kti12<tm1.1(KOMP)Vlcg>/Kti12<tm1.1(KOMP)Vlcg>
- Scoc (short coiled-coil protein): Scoc<em1(IMPC)J>/Scoc<em1(IMPC)J>
- Pitx1: Pitx1<em1(IMPC)Wtsi>/Pitx1<em1(IMPC)Wtsi>
- Psat1: Psat1<tm1a(KOMP)Wtsi>/Psat1<tm1a(KOMP)Wtsi>
- Fignl1: Fignl1<em1(IMPC)Wtsi>/Fignl1<em1(IMPC)Wtsi>
- Cdk5rap3: Cdk5rap3<tm1b(EUCOMM)Hmgu>/Cdk5rap3<tm1b(EUCOMM)Hmgu>
- Togaram1: Togaram1<em1(IMPC)J>/Togaram1<em1(IMPC)J>
- Vps51: Vps51<tm1a(KOMP)Wtsi>/Vps51<tm1a(KOMP)Wtsi>
- Snx13: Snx13<tm1b(EUCOMM)Hmgu>/Snx13<tm1b(EUCOMM)Hmgu>
- Rnaseh2c: Rnaseh2c<tm1(KOMP)Wtsi>/Rnaseh2c<tm1(KOMP)Wtsi>
- Slc35b4: Slc35b4<tm1.1(KOMP)Vlcg>/Slc35b4<tm1.1(KOMP)Vlcg>
- Nbea: Nbea<em1(IMPC)Bay>/Nbea<em1(IMPC)Bay>
- Virma: Virma<tm1a(KOMP)Wtsi>/Virma<tm1a(KOMP)Wtsi>
- Ciao2b: Ciao2b<em1(IMPC)Ccpcz>/Ciao2b<em1(IMPC)Ccpcz>
- Phip: Phip<em1(IMPC)Tcp>/Phip<em1(IMPC)Tcp>
- Rttn: Rttn<em1(IMPC)Tcp>/Rttn<em1(IMPC)Tcp>
- Supt5: Supt5<tm2a(KOMP)Wtsi>/Supt5<tm2a(KOMP)Wtsi>
- Ppp1cb: Ppp1cb<Gt(OST319712)Lex>/Ppp1cb<Gt(OST319712)Lex>
- Il6st: Il6st<tm1b(KOMP)Mbp>/Il6st<tm1b(KOMP)Mbp>
- Palb2 (partner and localizer of BRCA2): Palb2<tm1.1(KOMP)Vlcg>/Palb2<tm1.1(KOMP)Vlcg>
- Sptan1: Sptan1<em1(IMPC)Mbp>/Sptan1<em1(IMPC)Mbp>
- Cct7: Cct7<em1(IMPC)J>/Cct7<em1(IMPC)J>
- Kctd3: Kctd3<em1(IMPC)Tcp>/Kctd3<em1(IMPC)Tcp>
- Rfc5: Rfc5<em1(IMPC)J>/Rfc5<em1(IMPC)J>
- Banp: Banp<em1(IMPC)J>/Banp<em1(IMPC)J>
- Ubr2: Ubr2<tm1e.1(KOMP)Mbp>/Ubr2<tm1e.1(KOMP)Mbp>
- Mogs: Mogs<tm1(KOMP)Vlcg>/Mogs<tm1(KOMP)Vlcg>; Mogs<tm1.1(KOMP)Vlcg>/Mogs<tm1.1(KOMP)Vlcg>
- Dcc (DCC netrin 1 receptor): Dcc<tm1b(NCOM)Mfgc>/Dcc<tm1b(NCOM)Mfgc>
- Meis1: Meis1<tm1b(EUCOMM)Hmgu>/Meis1<tm1b(EUCOMM)Hmgu>
- Zfp91: Zfp91<em1(IMPC)Tcp>/Zfp91<em1(IMPC)Tcp>
- Unc80: Unc80<em1(IMPC)Tcp>/Unc80<em1(IMPC)Tcp>
- Snrnp200: Snrnp200<tm1b(KOMP)Mbp>/Snrnp200<tm1b(KOMP)Mbp>
- Noc4l: Noc4l<em1(IMPC)J>/Noc4l<em1(IMPC)J>
- Arih2 (ariadne RBR E3 ubiquitin protein ligase 2): Arih2<tm1.1(KOMP)Vlcg>/Arih2<tm1.1(KOMP)Vlcg>
- Rpl12: Rpl12<em1(IMPC)Mbp>/Rpl12<em1(IMPC)Mbp>
- Tcf7l2: Tcf7l2<tm1a(EUCOMM)Wtsi>/Tcf7l2<tm1a(EUCOMM)Wtsi>
- Pkdcc: Pkdcc<em1(IMPC)Mbp>/Pkdcc<em1(IMPC)Mbp>
- Hnrnph1: Hnrnph1<tm1b(KOMP)Wtsi>/Hnrnph1<tm1b(KOMP)Wtsi>
- l4Jus22: l4Jus22/l4Jus22
- Ptpmt1: Ptpmt1<tm1.1(KOMP)Vlcg>/Ptpmt1<tm1.1(KOMP)Vlcg>
- Pcnp: Pcnp<em1(IMPC)Mbp>/Pcnp<em1(IMPC)Mbp>
- Nampt: Nampt<Gt(RRR084)Byg>/Nampt<Gt(RRR084)Byg> PMID:18658108; Nampt<tm1.1(KOMP)Vlcg>/Nampt<tm1.1(KOMP)Vlcg>
- Lsm8 (LSM8 homolog, U6 small nuclear RNA associated): Lsm8<em1(IMPC)Mbp>/Lsm8<em1(IMPC)Mbp>
- Fgf4: Fgf4<em1(IMPC)H>/Fgf4<em1(IMPC)H>
- Chmp7: Chmp7<em1(IMPC)J>/Chmp7<em1(IMPC)J>
- Thoc3: Thoc3<em1(IMPC)J>/Thoc3<em1(IMPC)J>
- Cstf3: Cstf3<tm2b(EUCOMM)Hmgu>/Cstf3<tm2b(EUCOMM)Hmgu>
- Pax7: Pax7<tm1.1(KOMP)Vlcg>/Pax7<tm1.1(KOMP)Vlcg>
- Rsbn1: Rsbn1<tm1b(EUCOMM)Wtsi>/Rsbn1<tm1b(EUCOMM)Wtsi>
- Prrc2b: Prrc2b<tm1a(EUCOMM)Wtsi>/Prrc2b<tm1a(EUCOMM)Wtsi>
- Polr3f: Polr3f<tm1a(EUCOMM)Wtsi>/Polr3f<tm1a(EUCOMM)Wtsi>
- Kcnj13: Kcnj13<tm1b(KOMP)Wtsi>/Kcnj13<tm1b(KOMP)Wtsi>
- Ipo11: Ipo11<tm1.1(KOMP)Vlcg>/Ipo11<tm1.1(KOMP)Vlcg>
- Gpi1: Gpi1<a-m1Ehs>/Gpi1<a-m1Ehs> PMID:162283
- Tmem98: Tmem98<tm1a(EUCOMM)Wtsi>/Tmem98<tm1a(EUCOMM)Wtsi>
- Fyn: Fyn<tm1a(EUCOMM)Wtsi>/Fyn<tm1a(EUCOMM)Wtsi>
- Golga7: Golga7<tm1b(KOMP)Wtsi>/Golga7<tm1b(KOMP)Wtsi>
- Ddx6: Ddx6<em1(IMPC)Mbp>/Ddx6<em1(IMPC)Mbp>
- Pop7: Pop7<em1(IMPC)J>/Pop7<em1(IMPC)J>
- Ltv1: Ltv1<em1(IMPC)J>/Ltv1<em1(IMPC)J>
- Dnajc2: Dnajc2<em1(IMPC)J>/Dnajc2<em1(IMPC)J>
- Nup54: Nup54<em1(IMPC)Bay>/Nup54<em1(IMPC)Bay>
- Xpo1: Xpo1<em1(IMPC)Mbp>/Xpo1<em1(IMPC)Mbp>
- Rpap3: Rpap3<em1(IMPC)Mbp>/Rpap3<em1(IMPC)Mbp>
- Gjc1 (gap junction protein, gamma 1): Gjc1<tm1.1(KOMP)Vlcg>/Gjc1<tm1.1(KOMP)Vlcg>
- Tmem70: Tmem70<em2(IMPC)Bay>/Tmem70<em2(IMPC)Bay>
- H2az1: H2az1<em1(IMPC)J>/H2az1<em1(IMPC)J>
- Mettl3: Mettl3<em1(IMPC)Tcp>/Mettl3<em1(IMPC)Tcp>
- Nucleolin: Ncl<em1Mfz>/Ncl<em1Mfz> PMID:34515347
- Prpf40a (pre-mRNA processing factor 40A): Prpf40a<em1(IMPC)J>/Prpf40a<em1(IMPC)J>
- Cul5: Cul5<tm1.1(KOMP)Vlcg>/Cul5<tm1.1(KOMP)Vlcg>
- Gtf2a1: Gtf2a1<tm1a(KOMP)Wtsi>/Gtf2a1<tm1a(KOMP)Wtsi>
- Pak1ip1: Pak1ip1<em1(IMPC)Tcp>/Pak1ip1<em1(IMPC)Tcp>
- Aagab: Aagab<em1(IMPC)Bay>/Aagab<em1(IMPC)Bay>
- U2surp: U2surp<em1(IMPC)J>/U2surp<em1(IMPC)J>
- Nmnat2: Nmnat2<em1(IMPC)Mbp>/Nmnat2<em1(IMPC)Mbp>
- Gemin6: Gemin6<em1(IMPC)Bay>/Gemin6<em1(IMPC)Bay>
- Ccbe1: Ccbe1<em1(IMPC)Mbp>/Ccbe1<em1(IMPC)Mbp>
- Pax6: Pax6<em1(IMPC)Mbp>/Pax6<em1(IMPC)Mbp>
- Dctn6: Dctn6<em1(IMPC)J>/Dctn6<em1(IMPC)J>
- Setd5: Setd5<tm1a(EUCOMM)Wtsi>/Setd5<tm1a(EUCOMM)Wtsi>
- Cenpe (centromere protein E): Cenpe<tm1b(EUCOMM)Hmgu>/Cenpe<tm1b(EUCOMM)Hmgu>
- Leo1: Leo1<tm1a(EUCOMM)Wtsi>/Leo1<tm1a(EUCOMM)Wtsi>
- Taf2: Taf2<tm1b(EUCOMM)Hmgu>/Taf2<tm1b(EUCOMM)Hmgu>
- Osbp: Osbp<em1(IMPC)Tcp>/Osbp<em1(IMPC)Tcp>
- Dot1l: Dot1l<tm1.2Wezh>/Dot1l<tm1.2Wezh> PMID:21159644
- Cr1l: Cr1l<tm1b(KOMP)Wtsi>/Cr1l<tm1b(KOMP)Wtsi>
- Slain2: Slain2<em1(IMPC)J>/Slain2<em1(IMPC)J>
- Pdhx: Pdhx<tm1b(EUCOMM)Hmgu>/Pdhx<tm1b(EUCOMM)Hmgu>
- Ror1: Ror1<em1(IMPC)Ccpcz>/Ror1<em1(IMPC)Ccpcz>
- Trpc3: Trpc3<tm1b(EUCOMM)Wtsi>/Trpc3<tm1b(EUCOMM)Wtsi>
- Zfp871: Zfp871<tm1b(EUCOMM)Wtsi>/Zfp871<tm1b(EUCOMM)Wtsi>
- Paf1: Paf1<em1(IMPC)J>/Paf1<em1(IMPC)J>
- Cxcl12: Cxcl12<tm1.1(KOMP)Vlcg>/Cxcl12<tm1.1(KOMP)Vlcg>
- Slc25a12: Slc25a12<em1(IMPC)Hmgu>/Slc25a12<em1(IMPC)Hmgu>
- Borcs6: Borcs6<tm1.1(KOMP)Vlcg>/Borcs6<tm1.1(KOMP)Vlcg>
- Mrps25: Mrps25<tm1.1(KOMP)Vlcg>/Mrps25<tm1.1(KOMP)Vlcg>
- Kif18b: Kif18b<tm1a(EUCOMM)Wtsi>/Kif18b<tm1a(EUCOMM)Wtsi>
- Stim1: Stim1<em1(IMPC)Mbp>/Stim1<em1(IMPC)Mbp>
- Nol9: Nol9<em1(IMPC)J>/Nol9<em1(IMPC)J>
- Sqle: Sqle<tm1a(EUCOMM)Wtsi>/Sqle<tm1a(EUCOMM)Wtsi>
- Ercc3 (excision repair cross-complementing rodent repair deficiency, complementation group 3): Ercc3<tm1b(NCOM)Mfgc>/Ercc3<tm1b(NCOM)Mfgc>
- Tspan14: Tspan14<em1(IMPC)H>/Tspan14<em1(IMPC)H>
- Ehbp1l1: Ehbp1l1<tm1a(EUCOMM)Wtsi>/Ehbp1l1<tm1a(EUCOMM)Wtsi>
- Samm50: Samm50<em1(IMPC)Hmgu>/Samm50<em1(IMPC)Hmgu>
- Nup153 (nucleoporin 153): Nup153<em1(IMPC)J>/Nup153<em1(IMPC)J>
- Msto1 (misato 1, mitochondrial distribution and morphology regulator): Msto1<em1(IMPC)Tcp>/Msto1<em1(IMPC)Tcp>
- Arhgap29: Arhgap29<em1(IMPC)J>/Arhgap29<em1(IMPC)J>
- Wac: Wac<tm2b(EUCOMM)Wtsi>/Wac<tm2b(EUCOMM)Wtsi>
- Eif3m: Eif3m<tm1Nju>/Eif3m<tm1.1Nju> PMID:24003236
- Dnajc13: Dnajc13<em1(IMPC)J>/Dnajc13<em1(IMPC)J>
- Dlg5: Dlg5<tm1b(EUCOMM)Wtsi>/Dlg5<tm1b(EUCOMM)Wtsi>
- Mvk: Mvk<em1(IMPC)Tcp>/Mvk<em1(IMPC)Tcp>
- Usp37: Usp37<em1(IMPC)Wtsi>/Usp37<em1(IMPC)Wtsi>
- Tgfb3: Tgfb3<tm1.1(KOMP)Vlcg>/Tgfb3<tm1.1(KOMP)Vlcg>
- Eefsec: Eefsec<em1(IMPC)Hmgu>/Eefsec<em1(IMPC)Hmgu>
- Kars1: Kars1<tm2b(EUCOMM)Hmgu>/Kars1<tm2b(EUCOMM)Hmgu>
- S100a14: S100a14<tm1b(EUCOMM)Hmgu>/S100a14<tm1b(EUCOMM)Hmgu>
- Vps18: Vps18<tm1Wtao>/Vps18<tm1Wtao> PMID:22854957
- Zfp532: Zfp532<em1(IMPC)J>/Zfp532<em1(IMPC)J>
- Pdcd2 (programmed cell death 2): Pdcd2<tm1b(EUCOMM)Wtsi>/Pdcd2<tm1b(EUCOMM)Wtsi>
- Hoxa2: Hoxa2<tm1b(EUCOMM)Wtsi>/Hoxa2<tm1b(EUCOMM)Wtsi>
- Tpx2: Tpx2<em1(IMPC)J>/Tpx2<em1(IMPC)J>
- Kif2a: Kif2a<em1(IMPC)Mbp>/Kif2a<em1(IMPC)Mbp>
- Syncrip (synaptotagmin binding, cytoplasmic RNA interacting protein): Syncrip<tm1b(EUCOMM)Hmgu>/Syncrip<tm1b(EUCOMM)Hmgu>
- Rhbdl1: Rhbdl1<tm1.1(KOMP)Vlcg>/Rhbdl1<tm1.1(KOMP)Vlcg>
- Prep: Prep<tm1b(KOMP)Wtsi>/Prep<tm1b(KOMP)Wtsi>
- Rpain: Rpain<em1(IMPC)J>/Rpain<em1(IMPC)J>
- Ikzf2: Ikzf2<tm1Kast>/Ikzf2<tm1Kast> PMID:19620299
- Wdcp: Wdcp<em1(IMPC)Bay>/Wdcp<em1(IMPC)Bay>
- Bmp4: Bmp4<tm1b(EUCOMM)Hmgu>/Bmp4<tm1b(EUCOMM)Hmgu>
- Atp6v0a4: Atp6v0a4<tm1(KOMP)Vlcg>/Atp6v0a4<tm1(KOMP)Vlcg>
- St14: St14<tm1.1(KOMP)Vlcg>/St14<tm1.1(KOMP)Vlcg>
- Pdss2: Pdss2<tm1b(EUCOMM)Hmgu>/Pdss2<tm1b(EUCOMM)Hmgu>
- Nhlrc2: Nhlrc2<tm1a(KOMP)Wtsi>/Nhlrc2<tm1a(KOMP)Wtsi>
- Wnt6: Wnt6<tm1b(NCOM)Mfgc>/Wnt6<tm1b(NCOM)Mfgc>
- Notch1: Notch1<tm1b(EUCOMM)Hmgu>/Notch1<tm1b(EUCOMM)Hmgu>
- Tfrc: Tfrc<em1(IMPC)H>/Tfrc<em1(IMPC)H>
- Etfa: Etfa<em1(IMPC)J>/Etfa<em1(IMPC)J>
- Cacna1d: Cacna1d<em1(IMPC)J>/Cacna1d<em1(IMPC)J>
- l4Jus18: l4Jus18/l4Jus18 PMID:16466971
- Gja1: Gja1<tm3Gfi>/Gja1<tm3Gfi> PMID:18077386
- Ints12: Ints12<tm1b(EUCOMM)Wtsi>/Ints12<tm1b(EUCOMM)Wtsi>; Ints12<tm1a(EUCOMM)Wtsi>/Ints12<tm1a(EUCOMM)Wtsi>
- Alg9: Alg9<em1(IMPC)J>/Alg9<em1(IMPC)J>
- Memo1: Memo1<tm1a(EUCOMM)Wtsi>/Memo1<tm1a(EUCOMM)Wtsi>; Memo1<tm1b(EUCOMM)Wtsi>/Memo1<tm1b(EUCOMM)Wtsi>; Memo1<m1Will>/Memo1<m1Will> PMID:26746790; 1 more
- Thap12: Thap12<em1(IMPC)J>/Thap12<em1(IMPC)J>
- Spr: Spr<em1(IMPC)H>/Spr<em1(IMPC)H>
- Plk1: Plk1<tm1b(EUCOMM)Hmgu>/Plk1<tm1b(EUCOMM)Hmgu>
- Psen1: Psen1<tm1.1(KOMP)Vlcg>/Psen1<tm1.1(KOMP)Vlcg>
- Grb10: Grb10<Gt(XC302)Byg>/Grb10<Gt(XC302)Byg> PMID:18812566
- Cftr: Cftr<tm1Hsc>/Cftr<tm1Hsc> PMID:8589719
- Fah: Fah<em1(IMPC)Mbp>/Fah<em1(IMPC)Mbp>
- Dse: Dse<tm1b(EUCOMM)Hmgu>/Dse<tm1b(EUCOMM)Hmgu>
- Jtb (jumping translocation breakpoint): Jtb<tm1b(EUCOMM)Hmgu>/Jtb<tm1b(EUCOMM)Hmgu>
- Mthfd1: Mthfd1<tm1.1Rzn>/Mthfd1<tm1.1Rzn> PMID:23704330; Mthfd1<tm2b(KOMP)Wtsi>/Mthfd1<tm2b(KOMP)Wtsi>
- Cnot4: Cnot4<tm1b(EUCOMM)Wtsi>/Cnot4<tm1b(EUCOMM)Wtsi>
- Mcl1: Mcl1<em1(IMPC)Mbp>/Mcl1<em1(IMPC)Mbp>
- Ift81: Ift81<tm1b(EUCOMM)Wtsi>/Ift81<tm1b(EUCOMM)Wtsi>
- Cog5: Cog5<em1(IMPC)Ccpcz>/Cog5<em1(IMPC)Ccpcz>
- Nsmce2: Nsmce2<em1(IMPC)Bay>/Nsmce2<em1(IMPC)Bay>
- Srp9: Srp9<tm1.1(KOMP)Vlcg>/Srp9<tm1.1(KOMP)Vlcg>
- Otud7b: Otud7b<tm1b(EUCOMM)Wtsi>/Otud7b<tm1b(EUCOMM)Wtsi>
- Rnf40 (ring finger protein 40): Rnf40<em1(IMPC)J>/Rnf40<em1(IMPC)J>
- Mrps18c: Mrps18c<tm1.1(KOMP)Vlcg>/Mrps18c<tm1.1(KOMP)Vlcg>
- Clpx: Clpx<tm1.1(KOMP)Vlcg>/Clpx<tm1.1(KOMP)Vlcg>
- Cyc1: Cyc1<em1(IMPC)Bay>/Cyc1<em1(IMPC)Bay>
- Cdc26: Cdc26<tm1b(EUCOMM)Hmgu>/Cdc26<tm1b(EUCOMM)Hmgu>
- Ahctf1: Ahctf1<em1(IMPC)Hmgu>/Ahctf1<em1(IMPC)Hmgu>
- Sall3: Sall3<tm1.1(KOMP)Mbp>/Sall3<tm1.1(KOMP)Mbp>
- Hells: Hells<tm1b(EUCOMM)Wtsi>/Hells<tm1b(EUCOMM)Wtsi>
- Rad54l2: Rad54l2<em1(IMPC)Tcp>/Rad54l2<em1(IMPC)Tcp>
- Copb2: Copb2<em1(IMPC)Bay>/Copb2<em1(IMPC)Bay>
- Mrpl47: Mrpl47<tm1.1(KOMP)Vlcg>/Mrpl47<tm1.1(KOMP)Vlcg>
- Gemin5: Gemin5<em1(IMPC)H>/Gemin5<em1(IMPC)H>
- l1Rk8 (lethal, Chr 1, Roderick 8): l1Rk8/l1Rk8 PMID:1799793
- Top2a: Top2a<em2(IMPC)Tcp>/Top2a<em2(IMPC)Tcp>
- Anapc13: Anapc13<tm2b(EUCOMM)Wtsi>/Anapc13<tm2b(EUCOMM)Wtsi>
- Ercc4: Ercc4<em1(IMPC)J>/Ercc4<em1(IMPC)J>
- Arglu1: Arglu1<em1(IMPC)J>/Arglu1<em1(IMPC)J>
- Rgl1: Rgl1<em1(IMPC)Mbp>/Rgl1<em1(IMPC)Mbp>
- Gdi2: Gdi2<tm1b(EUCOMM)Hmgu>/Gdi2<tm1b(EUCOMM)Hmgu>
- Rbm45: Rbm45<em1(IMPC)J>/Rbm45<em1(IMPC)J>
- Usp10: Usp10<tm1(NCOM)Mfgc>/Usp10<tm1(NCOM)Mfgc>
- Tbx1: Tbx1<em1(IMPC)Mbp>/Tbx1<em1(IMPC)Mbp>
- Lman2l: Lman2l<em1(IMPC)Bay>/Lman2l<em1(IMPC)Bay>
- Ccnq (cyclin Q): Ccnq<tm1.1(KOMP)Vlcg>/Ccnq<tm1.1(KOMP)Vlcg>
- Cdc40: Cdc40<em1(IMPC)Bay>/Cdc40<em1(IMPC)Bay>
- Mapkap1: Mapkap1<tm1a(EUCOMM)Wtsi>/Mapkap1<tm1a(EUCOMM)Wtsi>; Mapkap1<tm1b(EUCOMM)Wtsi>/Mapkap1<tm1b(EUCOMM)Wtsi>
- Kifbp: Kifbp<tm1a(KOMP)Wtsi>/Kifbp<tm1a(KOMP)Wtsi> PMID:29539633
- Zbtb24 (zinc finger and BTB domain containing 24): Zbtb24<tm1b(EUCOMM)Hmgu>/Zbtb24<tm1b(EUCOMM)Hmgu>
- Bicc1: Bicc1<em1(IMPC)Mbp>/Bicc1<em1(IMPC)Mbp>
- Llgl2: Llgl2<tm1b(KOMP)Wtsi>/Llgl2<tm1b(KOMP)Wtsi>
- Plod2: Plod2<em1(IMPC)J>/Plod2<em1(IMPC)J>
- Parg: Parg<tm2b(KOMP)Mbp>/Parg<tm2b(KOMP)Mbp>
- Gcg: Gcg<em1(IMPC)H>/Gcg<em1(IMPC)H>
- Clps: Clps<tm1b(EUCOMM)Wtsi>/Clps<tm1b(EUCOMM)Wtsi>
- Prpf18: Prpf18<tm1.1(KOMP)Vlcg>/Prpf18<tm1.1(KOMP)Vlcg>
- Pola2: Pola2<tm1b(KOMP)Mbp>/Pola2<tm1b(KOMP)Mbp>
- Zmynd8: Zmynd8<tm1a(EUCOMM)Wtsi>/Zmynd8<tm1a(EUCOMM)Wtsi>
- Atxn7l3: Atxn7l3<tm1.1(KOMP)Wtsi>/Atxn7l3<tm1.1(KOMP)Wtsi>
- Rbm48: Rbm48<em1(IMPC)J>/Rbm48<em1(IMPC)J>
- Get1: Get1<tm1.1(KOMP)Vlcg>/Get1<tm1.1(KOMP)Vlcg>
- Smo (smoothened, frizzled class receptor): Smo<tm1b(KOMP)Wtsi>/Smo<tm1b(KOMP)Wtsi>
- Wdr25: Wdr25<em1(IMPC)J>/Wdr25<em1(IMPC)J>
- Rcn3: Rcn3<tm1b(EUCOMM)Hmgu>/Rcn3<tm1b(EUCOMM)Hmgu>
- Pdia3: Pdia3<em1(IMPC)Hmgu>/Pdia3<em1(IMPC)Hmgu>
- Lcp1: Lcp1<tm1e.1(KOMP)Wtsi>/Lcp1<tm1e.1(KOMP)Wtsi>
- Lcmt1: Lcmt1<Gt(A050A04)Wrst>/Lcmt1<Gt(A050A04)Wrst> PMID:17724024; Lcmt1<em1(IMPC)Rbrc>/Lcmt1<em1(IMPC)Rbrc>
- Urm1: Urm1<em1(IMPC)J>/Urm1<em1(IMPC)J>
- Slc39a7: Slc39a7<tm1.1(KOMP)Mbp>/Slc39a7<tm1.1(KOMP)Mbp>
- Zfp207: Zfp207<tm1b(EUCOMM)Hmgu>/Zfp207<tm1b(EUCOMM)Hmgu>
- Trim33 (tripartite motif-containing 33): Trim33<em1(IMPC)Tcp>/Trim33<em1(IMPC)Tcp>
- Tmx2: Tmx2<tm1.1(KOMP)Vlcg>/Tmx2<tm1.1(KOMP)Vlcg>
- Chchd3: Chchd3<em1(IMPC)J>/Chchd3<em1(IMPC)J>
- Atp6v0b (ATPase, H+ transporting, lysosomal V0 subunit B): Atp6v0b<em1(IMPC)J>/Atp6v0b<em1(IMPC)J>
- Atg16l1: Atg16l1<tm1a(EUCOMM)Wtsi>/Atg16l1<tm1a(EUCOMM)Wtsi>
- Anapc5: Anapc5<em1(IMPC)Bay>/Anapc5<em1(IMPC)Bay>
- Flnb (filamin, beta): Flnb<tm1b(KOMP)Wtsi>/Flnb<tm1b(KOMP)Wtsi>
- Coq3 (coenzyme Q3 methyltransferase): Coq3<em1(IMPC)J>/Coq3<em1(IMPC)J>
- Mbd6: Mbd6<tm1.1(KOMP)Vlcg>/Mbd6<tm1.1(KOMP)Vlcg>
- Dctn5: Dctn5<tm2a(KOMP)Wtsi>/Dctn5<tm2a(KOMP)Wtsi>
- Cm (coloboma deletion region): Cm/Cm
- Brd4: Brd4<tm1b(EUCOMM)Wtsi>/Brd4<tm1b(EUCOMM)Wtsi>
- Mettl16: Mettl16<tm1b(KOMP)Mbp>/Mettl16<tm1b(KOMP)Mbp>
- Anks3: Anks3<em1(IMPC)J>/Anks3<em1(IMPC)J>
- Pik3cb: Pik3cb<Gt(OST147188)Lex>/Pik3cb<Gt(OST147188)Lex>
- Daxx: Daxx<em1(IMPC)Mbp>/Daxx<em1(IMPC)Mbp>
- Krt5: Krt5<tm1.1(KOMP)Vlcg>/Krt5<tm1.1(KOMP)Vlcg>
- Kif2c: Kif2c<tm1.1(KOMP)Vlcg>/Kif2c<tm1.1(KOMP)Vlcg>
- Atp6v1c1: Atp6v1c1<tm1b(NCOM)Mfgc>/Atp6v1c1<tm1b(NCOM)Mfgc>
- Sdhc: Sdhc<tm1b(EUCOMM)Wtsi>/Sdhc<tm1b(EUCOMM)Wtsi>
- Ctnnb1: Ctnnb1<Bfc>/Ctnnb1<Bfc> PMID:21228006
- Fbxo5: Fbxo5<em1(IMPC)Mbp>/Fbxo5<em1(IMPC)Mbp>
- Wnt1: Wnt1<tm1b(EUCOMM)Wtsi>/Wnt1<tm1b(EUCOMM)Wtsi>
- Otp: Otp<M1H>/Otp<M1H> PMID:29107289; Otp<M1H>/Otp<tm1Asim> PMID:29107289; Otp<tm1b(EUCOMM)Wtsi>/Otp<tm1b(EUCOMM)Wtsi>
- Mbip (MAP3K12 binding inhibitory protein 1): Mbip<em1(IMPC)J>/Mbip<em1(IMPC)J>
- Zfp503: Zfp503<em1(IMPC)Mbp>/Zfp503<em1(IMPC)Mbp>
- Stxbp1: Stxbp1<tm1b(EUCOMM)Hmgu>/Stxbp1<tm1b(EUCOMM)Hmgu>
- Gfi1b: Gfi1b<tm1b(EUCOMM)Hmgu>/Gfi1b<tm1b(EUCOMM)Hmgu>
- Rer1: Rer1<tm1.1(KOMP)Vlcg>/Rer1<tm1.1(KOMP)Vlcg>
- Ehbp1: Ehbp1<em1(IMPC)J>/Ehbp1<em1(IMPC)J>
- Rasa3: Rasa3<tm1b(KOMP)J>/Rasa3<tm1b(KOMP)J>
- Dgkd: Dgkd<em1(IMPC)H>/Dgkd<em1(IMPC)H>
- Ank3: Ank3<em1(IMPC)Bay>/Ank3<em1(IMPC)Bay>
- Zfat (zinc finger and AT hook domain containing): Zfat<em1(IMPC)Ccpcz>/Zfat<em1(IMPC)Ccpcz>
- Rps27l: Rps27l<em1Mbar>/Rps27l<em1Mbar> PMID:37306301
- Myl2: Myl2<tm1b(EUCOMM)Hmgu>/Myl2<tm1b(EUCOMM)Hmgu>
- Piezo1: Piezo1<tm1b(KOMP)Wtsi>/Piezo1<tm1b(KOMP)Wtsi>
- Nsa2: Nsa2<em1(IMPC)Mbp>/Nsa2<em1(IMPC)Mbp>
- Cnep1r1: Cnep1r1<em1(IMPC)J>/Cnep1r1<em1(IMPC)J>
- Edc4: Edc4<tm1a(EUCOMM)Wtsi>/Edc4<tm1a(EUCOMM)Wtsi>
- Zfc3h1: Zfc3h1<em1(IMPC)Mbp>/Zfc3h1<em1(IMPC)Mbp>
- Socs1: Socs1<tm1.1(KOMP)Vlcg>/Socs1<tm1.1(KOMP)Vlcg>
- Cox7c: Cox7c<tm1b(KOMP)Mbp>/Cox7c<tm1b(KOMP)Mbp>
- Ndufv1: Ndufv1<tm1.1(KOMP)Vlcg>/Ndufv1<tm1.1(KOMP)Vlcg>
- Exosc3: Exosc3<tm1.1(KOMP)Vlcg>/Exosc3<tm1.1(KOMP)Vlcg>
- Snap23: Snap23<tm1.2Paro>/Snap23<tm1.2Paro> PMID:21479242; Snap23<tm1b(EUCOMM)Wtsi>/Snap23<tm1b(EUCOMM)Wtsi>
- Ndufs5: Ndufs5<em1(IMPC)Bay>/Ndufs5<em1(IMPC)Bay>
- Atp1a3: Atp1a3<tm1b(EUCOMM)Hmgu>/Atp1a3<tm1b(EUCOMM)Hmgu>
- Myh9: Myh9<tm1.1Dash>/Myh9<+> PMID:23976996
- Mob4: Mob4<em1(IMPC)J>/Mob4<em1(IMPC)J>
- Scnn1a: Scnn1a<tm1.2Hum>/Scnn1a<tm1.2Hum> PMID:11857811
- Lpar1: Lpar1<tm1b(EUCOMM)Wtsi>/Lpar1<tm1b(EUCOMM)Wtsi>
- Zfp462: Zfp462<em1(IMPC)Tcp>/Zfp462<em1(IMPC)Tcp>
- Cdin1: Cdin1<em1(IMPC)J>/Cdin1<em1(IMPC)J>
- Gdf6: Gdf6<em1(IMPC)Ccpcz>/Gdf6<em1(IMPC)Ccpcz>
- Rnf220: Rnf220<em1(IMPC)Bay>/Rnf220<em1(IMPC)Bay>
- Cenph: Cenph<tm1b(EUCOMM)Hmgu>/Cenph<tm1b(EUCOMM)Hmgu>
- Rbpj: Rbpj<tm1b(EUCOMM)Hmgu>/Rbpj<tm1b(EUCOMM)Hmgu>
- Tgfbr2: Tgfbr2<tm1Hlm>/Tgfbr2<tm1Hlm> PMID:11857781; Tgfbr2<tm1.1Hlm>/Tgfbr2<tm1.1Hlm> PMID:11857781; Tgfbr2<em1(IMPC)Rbrc>/Tgfbr2<em1(IMPC)Rbrc>
- Zfp628: Zfp628<em1(IMPC)J>/Zfp628<em1(IMPC)J>
- Gtf2b: Gtf2b<tm1b(EUCOMM)Wtsi>/Gtf2b<tm1b(EUCOMM)Wtsi>
- Asf1a: Asf1a<tm1b(KOMP)Wtsi>/Asf1a<tm1b(KOMP)Wtsi>
- Bmp1: Bmp1<em1(IMPC)Bay>/Bmp1<em1(IMPC)Bay>
- Ssu72: Ssu72<em1(IMPC)J>/Ssu72<em1(IMPC)J>
- Uap1: Uap1<em1(IMPC)Tcp>/Uap1<em1(IMPC)Tcp>
- Rbm22: Rbm22<em1(IMPC)Mbp>/Rbm22<em1(IMPC)Mbp>; Rbm22<tm1.1(KOMP)Vlcg>/Rbm22<tm1.1(KOMP)Vlcg>
- Drgx: Drgx<em1(IMPC)Mbp>/Drgx<em1(IMPC)Mbp>
- Tlk2: Tlk2<em1(IMPC)Bay>/Tlk2<em1(IMPC)Bay>
- Agxt2: Agxt2<em1(IMPC)Hmgu>/Agxt2<em1(IMPC)Hmgu>
- Tm2d2: Tm2d2<em1(IMPC)Bay>/Tm2d2<em1(IMPC)Bay>
- Zmiz2: Zmiz2<tm1.1(KOMP)Vlcg>/Zmiz2<tm1.1(KOMP)Vlcg>
- Tax1bp3: Tax1bp3<tm1b(EUCOMM)Hmgu>/Tax1bp3<tm1b(EUCOMM)Hmgu>
- Cct5: Cct5<em1(IMPC)Tcp>/Cct5<em1(IMPC)Tcp>
- Ppa2: Ppa2<em1(IMPC)J>/Ppa2<em1(IMPC)J>
- Champ1: Champ1<em1(IMPC)Mbp>/Champ1<em1(IMPC)Mbp>
- Spop: Spop<tm1b(KOMP)Wtsi>/Spop<tm1b(KOMP)Wtsi>
- Ascc3: Ascc3<em1(IMPC)Bay>/Ascc3<em1(IMPC)Bay>
- Atxn2l: Atxn2l<em1Aub>/Atxn2l<em1Aub> PMID:32698485
- Bdp1: Bdp1<em1(IMPC)Tcp>/Bdp1<em1(IMPC)Tcp>
- Txnl4a: Txnl4a<em1(IMPC)Bay>/Txnl4a<em1(IMPC)Bay>
- Osgep: Osgep<em1(IMPC)Bay>/Osgep<em1(IMPC)Bay>
- Sars1: Sars1<tm1.1(KOMP)Vlcg>/Sars1<tm1.1(KOMP)Vlcg>
- Nrg1: Nrg1<tm1Lex>/Nrg1<tm1Lex>
- Grb2: Grb2<tm1a(EUCOMM)Wtsi>/Grb2<tm1a(EUCOMM)Wtsi>
- Dhdds: Dhdds<tm1b(KOMP)Wtsi>/Dhdds<tm1b(KOMP)Wtsi>
- Cog4: Cog4<em1(IMPC)Bay>/Cog4<em1(IMPC)Bay>
- Chrna1: Chrna1<tm1b(EUCOMM)Hmgu>/Chrna1<tm1b(EUCOMM)Hmgu>
- Casq2 (calsequestrin 2): Casq2<tm1b(KOMP)Wtsi>/Casq2<tm1b(KOMP)Wtsi>
- Slc7a7: Slc7a7<em1(IMPC)Bay>/Slc7a7<em1(IMPC)Bay>; Slc7a7<em1(IMPC)Bay>/Slc7a7<em1(IMPC)Bay> PMID:32504080; Slc7a7<em1Lbu>/Slc7a7<em1Lbu> PMID:32504080
- Ambra1: Ambra1<em1(IMPC)Bay>/Ambra1<em1(IMPC)Bay>
- Pgm1: Pgm1<em1(IMPC)J>/Pgm1<em1(IMPC)J>
- Sgpl1: Sgpl1<tm1.1(KOMP)Vlcg>/Sgpl1<tm1.1(KOMP)Vlcg>
- l4Jus21: l4Jus21/l4Jus21 PMID:16466971
- Utp20: Utp20<em1(IMPC)J>/Utp20<em1(IMPC)J>
- Mtg1: Mtg1<em1(IMPC)Bay>/Mtg1<em1(IMPC)Bay>
- Ncapd3 (non-SMC condensin II complex, subunit D3): Ncapd3<em1(IMPC)J>/Ncapd3<em1(IMPC)J>
- Nf1: Nf1<tm1a(KOMP)Wtsi>/Nf1<tm1a(KOMP)Wtsi>
- Arl15: Arl15<em1(IMPC)H>/Arl15<em1(IMPC)H>
- Jup: Jup<tm1.1(KOMP)Vlcg>/Jup<tm1.1(KOMP)Vlcg>
- Ttbk2: Ttbk2<tm1Dral>/Ttbk2<tm1Dral> PMID:21548880; Ttbk2<em1(IMPC)J>/Ttbk2<em1(IMPC)J>
- Stx5a: Stx5a<tm1b(EUCOMM)Hmgu>/Stx5a<tm1b(EUCOMM)Hmgu>
- Prkcsh: Prkcsh<tm1.1(KOMP)Vlcg>/Prkcsh<tm1.1(KOMP)Vlcg>
- Skic3: Skic3<em1(IMPC)Tcp>/Skic3<em1(IMPC)Tcp>
- Skor1: Skor1<em1(IMPC)J>/Skor1<em1(IMPC)J>
- Chd8: Chd8<em1(IMPC)Mbp>/Chd8<em1(IMPC)Mbp>
- Smg9: Smg9<tm1b(EUCOMM)Wtsi>/Smg9<tm1b(EUCOMM)Wtsi> PMID:29539633; Smg9<em1(IMPC)J>/Smg9<em1(IMPC)J>
- Polr2b: Polr2b<em1(IMPC)Bay>/Polr2b<em1(IMPC)Bay>
- Lama5: Lama5<tm1b(KOMP)Wtsi>/Lama5<tm1b(KOMP)Wtsi>
- Polb: Polb<tm1a(KOMP)Wtsi>/Polb<tm1a(KOMP)Wtsi>
- Dppa1: Dppa1<tm1b(KOMP)Wtsi>/Dppa1<tm1b(KOMP)Wtsi>
- Dynlrb1: Dynlrb1<tm1a(EUCOMM)Wtsi>/Dynlrb1<tm1a(EUCOMM)Wtsi>
- Myo1b: Myo1b<em1(IMPC)J>/Myo1b<em1(IMPC)J>
- Cacna1s: Cacna1s<tm1.1(KOMP)Vlcg>/Cacna1s<tm1.1(KOMP)Vlcg>
- Fars2: Fars2<em1(IMPC)J>/Fars2<em1(IMPC)J>
- Rundc1: Rundc1<tm1a(EUCOMM)Wtsi>/Rundc1<tm1a(EUCOMM)Wtsi>
- Dnaaf19: Ccdc103<em4(IMPC)H>/Ccdc103<em4(IMPC)H>
- Ski: Ski<em1(IMPC)Bay>/Ski<em1(IMPC)Bay>
- Atp6v0d1: Atp6v0d1<tm1b(EUCOMM)Hmgu>/Atp6v0d1<tm1b(EUCOMM)Hmgu>
- Ipo4: Ipo4<em1(IMPC)J>/Ipo4<em1(IMPC)J>
- Pcgf1: Pcgf1<tm1.1(KOMP)Vlcg>/Pcgf1<tm1.1(KOMP)Vlcg>
- Tor1a: Tor1a<em1(IMPC)H>/Tor1a<em1(IMPC)H>
- Ash1l: Ash1l<tm2b(EUCOMM)Hmgu>/Ash1l<tm2b(EUCOMM)Hmgu>
- Snapc1: Snapc1<tm1b(KOMP)Mbp>/Snapc1<tm1b(KOMP)Mbp>
- Wiz: Wiz<em1(IMPC)Ccpcz>/Wiz<em1(IMPC)Ccpcz>
- Fuz: Fuz<em1(IMPC)Mbp>/Fuz<em1(IMPC)Mbp>
- Borcs5: Borcs5<em1(IMPC)Bay>/Borcs5<em1(IMPC)Bay>
- Ndufa8: Ndufa8<tm1b(EUCOMM)Hmgu>/Ndufa8<tm1b(EUCOMM)Hmgu>
- Atp5f1e: Atp5f1e<tm1b(EUCOMM)Wtsi>/Atp5f1e<tm1b(EUCOMM)Wtsi>
- Mrpl18: Mrpl18<tm1.1(KOMP)Vlcg>/Mrpl18<tm1.1(KOMP)Vlcg>
- Nol10: Nol10<em1(IMPC)Bay>/Nol10<em1(IMPC)Bay>
- Pogz: Pogz<tm1.2Jrk>/Pogz<tm1.2Jrk> PMID:29898395
- Ier3ip1: Ier3ip1<em1(IMPC)J>/Ier3ip1<em1(IMPC)J>
- Sox4: Sox4<em1(IMPC)Mbp>/Sox4<em1(IMPC)Mbp>
- Nfatc3: Nfatc3<tm1b(EUCOMM)Hmgu>/Nfatc3<tm1b(EUCOMM)Hmgu>
- Ddah2: Ddah2<tm1.1(KOMP)Vlcg>/Ddah2<tm1.1(KOMP)Vlcg>
- Nsmce1: Nsmce1<em1(IMPC)Wtsi>/Nsmce1<em1(IMPC)Wtsi>
- l1Rk6: l1Rk6/l1Rk6 PMID:2392122
- Ggps1: Ggps1<tm1b(EUCOMM)Wtsi>/Ggps1<tm1b(EUCOMM)Wtsi>
- Zc3h8: Zc3h8<em1(IMPC)Ccpcz>/Zc3h8<em1(IMPC)Ccpcz>
- Fxn: Fxn<em1(IMPC)J>/Fxn<em1(IMPC)J>
- Top3a: Top3a<tm1b(EUCOMM)Hmgu>/Top3a<tm1b(EUCOMM)Hmgu>
- Rhot1: Rhot1<tm1a(EUCOMM)Wtsi>/Rhot1<tm1a(EUCOMM)Wtsi>
- Cdk9: Cdk9<tm1.1(KOMP)Vlcg>/Cdk9<tm1.1(KOMP)Vlcg>
- Chmp6: Chmp6<tm1b(KOMP)Wtsi>/Chmp6<tm1b(KOMP)Wtsi>
- Med28: Med28<tm1.1(KOMP)Vlcg>/Med28<tm1.1(KOMP)Vlcg>
- Thoc6: Thoc6<em5(IMPC)Tcp>/Thoc6<em5(IMPC)Tcp>
- Eif4b (eukaryotic translation initiation factor 4B): Eif4b<em1(IMPC)J>/Eif4b<em1(IMPC)J>
- Tnni2: Tnni2<tm1.1(KOMP)Vlcg>/Tnni2<tm1.1(KOMP)Vlcg>
- Chuk: Chuk<em1(IMPC)Ccpcz>/Chuk<em1(IMPC)Ccpcz>
- Mphosph8: Mphosph8<em1(IMPC)J>/Mphosph8<em1(IMPC)J>
- Wdr12: Wdr12<tm1.1(KOMP)Vlcg>/Wdr12<tm1.1(KOMP)Vlcg>
- Cnr1: Cnr1<tm1.1(KOMP)Vlcg>/Cnr1<tm1.1(KOMP)Vlcg>
- Nodal: Nodal<tm1b(EUCOMM)Wtsi>/Nodal<tm1b(EUCOMM)Wtsi>
- Bbs1: Bbs1<em1(IMPC)Mbp>/Bbs1<em1(IMPC)Mbp>
- Gnl2: Gnl2<em1(IMPC)Ccpcz>/Gnl2<em1(IMPC)Ccpcz>
- Thoc7: Thoc7<em1(IMPC)J>/Thoc7<em1(IMPC)J>
- Gtf2h2: Gtf2h2<tm1a(EUCOMM)Wtsi>/Gtf2h2<tm1a(EUCOMM)Wtsi>
- Gyg1: Gyg1<tm1b(KOMP)Wtsi>/Gyg1<tm1b(KOMP)Wtsi>
- Dhx37: Dhx37<em1(IMPC)J>/Dhx37<em1(IMPC)J>
- Timeless: Timeless<tm1b(EUCOMM)Hmgu>/Timeless<tm1b(EUCOMM)Hmgu>
- Actb: Actb<tm3.1(Sirt1)Npa>/Actb<tm3.1(Sirt1)Npa> PMID:17877786
- Kifap3: Kifap3<tm1a(KOMP)Wtsi>/Kifap3<tm1a(KOMP)Wtsi>
- Fgf9: Fgf9<tm1b(KOMP)Wtsi>/Fgf9<tm1b(KOMP)Wtsi>
- Map2k1: Map2k1<em1(IMPC)H>/Map2k1<em1(IMPC)H>
- Ccdc93: Ccdc93<em1(IMPC)J>/Ccdc93<em1(IMPC)J>
- Eipr1: Eipr1<em1(IMPC)J>/Eipr1<em1(IMPC)J>
- Ints11: Ints11<tm2b(EUCOMM)Wtsi>/Ints11<tm2b(EUCOMM)Wtsi>
- Taf1d: Taf1d<em1(IMPC)Bay>/Taf1d<em1(IMPC)Bay>
- Kif20a: Kif20a<tm1b(EUCOMM)Hmgu>/Kif20a<tm1b(EUCOMM)Hmgu>
- Phf10: Phf10<tm1b(EUCOMM)Hmgu>/Phf10<tm1b(EUCOMM)Hmgu>
- Eftud2: Eftud2<tm1b(KOMP)Wtsi>/Eftud2<tm1b(KOMP)Wtsi>
- Trrap: Trrap<tm1a(EUCOMM)Wtsi>/Trrap<tm1a(EUCOMM)Wtsi>
- Tars2: Tars2<tm1b(EUCOMM)Hmgu>/Tars2<tm1b(EUCOMM)Hmgu>
- Ryr1: Ryr1<tm1b(EUCOMM)Hmgu>/Ryr1<tm1b(EUCOMM)Hmgu>
- Rapsn: Rapsn<tm1b(EUCOMM)Wtsi>/Rapsn<tm1b(EUCOMM)Wtsi>
- Nr6a1: Nr6a1<tm1b(EUCOMM)Wtsi>/Nr6a1<tm1b(EUCOMM)Wtsi>
- Neb: Neb<m2Anu>/Neb<m2Anu> PMID:32066503
- Pom121: Pom121<tm1b(EUCOMM)Wtsi>/Pom121<tm1b(EUCOMM)Wtsi>
- Robo2: Robo2<em1(IMPC)Mbp>/Robo2<em1(IMPC)Mbp>
- Vps35: Vps35<em1(IMPC)H>/Vps35<em1(IMPC)H>
- Nup205: Nup205<em1(IMPC)J>/Nup205<em1(IMPC)J>
- Afg2a: Afg2a<tm1b(KOMP)Wtsi>/Afg2a<tm1b(KOMP)Wtsi>
- Chaserr: Chaserr<em1Wei>/Chaserr<em1Wei> PMID:31704914
- Ttk (Ttk protein kinase): Ttk<em1(IMPC)J>/Ttk<em1(IMPC)J>
- Trappc4: Trappc4<em1(IMPC)Bay>/Trappc4<em1(IMPC)Bay>
- Cfap300: Cfap300<em1(IMPC)Bay>/Cfap300<em1(IMPC)Bay>
- Pold3: Pold3<tm1b(EUCOMM)Wtsi>/Pold3<tm1b(EUCOMM)Wtsi>
- Cgn: Cgn<tm1b(KOMP)Wtsi>/Cgn<tm1b(KOMP)Wtsi>
- Cirsr: Cir1<tm3a(KOMP)Wtsi>/Cir1<tm3a(KOMP)Wtsi> PMID:29539633
- Lss: Lss<tm1b(KOMP)Wtsi>/Lss<tm1b(KOMP)Wtsi>
- Ap1g1: Ap1g1<tm1b(EUCOMM)Hmgu>/Ap1g1<tm1b(EUCOMM)Hmgu>
- Rif1: Rif1<Gt(XT0278)Wtsi>/Rif1<Gt(XT0278)Wtsi> PMID:23333305
- Mccc1 (methylcrotonoyl-Coenzyme A carboxylase 1 (alpha)): Mccc1<em1(IMPC)Bay>/Mccc1<em1(IMPC)Bay>
- Spmip3: Spmip3<em1(IMPC)Wtsi>/Spmip3<em1(IMPC)Wtsi>
- Tent5c: Tent5c<tm1b(KOMP)Wtsi>/Tent5c<tm1b(KOMP)Wtsi>
- Flywch1: Flywch1<tm1b(EUCOMM)Hmgu>/Flywch1<tm1b(EUCOMM)Hmgu>
- Pacs1: Pacs1<em1(IMPC)Hmgu>/Pacs1<em1(IMPC)Hmgu>
- Sf3b3 (splicing factor 3b, subunit 3): Sf3b3<em1(IMPC)J>/Sf3b3<em1(IMPC)J>
- Cfdp1: Cfdp1<em1(IMPC)J>/Cfdp1<em1(IMPC)J>
- Qars1: Qars1<em1(IMPC)Mbp>/Qars1<em1(IMPC)Mbp>
- Robo4 (roundabout guidance receptor 4): Robo4<tm1.1(KOMP)Vlcg>/Robo4<tm1.1(KOMP)Vlcg>
- Pde4dip: Pde4dip<tm1b(KOMP)Wtsi>/Pde4dip<tm1b(KOMP)Wtsi>
- Pank2: Pank2<tm1.1Suja>/Pank2<tm1.1Suja> PMID:22815849
- Ift56: Ift56<em1(IMPC)J>/Ift56<em1(IMPC)J>
- l4Jus17: l4Jus17/l4Jus17 PMID:16466971
- Gxylt1: Gxylt1<em1(IMPC)Bay>/Gxylt1<em1(IMPC)Bay>
- Pomgnt1 (protein O-linked mannose beta 1,2-N-acetylglucosaminyltransferase): Pomgnt1<tm1.1Cfg>/Pomgnt1<tm1.1Cfg> PMID:23118208
